Organism: Sus scrofa
Source: TISSUES (Jensen lab), experiments channel; confidence from 1 to 5 (part 2 of 3)
Aspect: BrendaTissueOBO

Genes annotated directly: confidence 0, Array, continued:
MAST2, KCNK15, DPM2, DNAJB4, DECR2, GCLC, DNAJC16, CITED4, NPTX1, SYNGR3, ADCY5, FAM193A, SELENOT, PAX9, RARA, ZNF146, SLC25A47, SYNE2, DHTKD1, DHX30, NDUFAF2, MRPS11, PDE10A, PHF23, FKBP14,
ZMYND10, FGF9, GRHL2, DISP3, FAM234B, AMIGO3, KIRREL3, CIMAP1B, SLC35F6, EMX2, AGTPBP1, ARHGEF40, BTG4, PSMA2, BRMS1L, MAP3K20, BIN3, EMID1, RBBP8NL, SLC13A4, PHF1, SLC25A27, GARIN5A, COASY, SLC35F3,
WDR87, ADHFE1, CLDN6, PSMD14, INTS11, RPS27A, BICD1, THAP3, INO80B, PHKG2, SNRPE, NT5E, LOC100153366, SLC22A6, SDAD1, COMTD1, TMED5, PKIA, ARID5A, TEK, SEMA6D, COMMD6, TACC3, JCAD, FBXO39,
EPDR1, ZNF787, F1SSN1_PIG, LAMC3, THBS1, ZNF584, CCT8L2, TGFBR3, OR6V1, SAA2, TOR2A, ZNF674, RNF157, FOXD4, SETD6, FBF1, NDUFA6, TIRAP, FBLN1, LOC100623999, DRD2, TNK2, NDUFA5, WNT2B, SHE,
EMCN, SLC8A3, MMP1, RIPK3, F1RN91_PIG, FAXDC2, F1S501_PIG, POC1A, STAB1, OMA1, ARL6IP4, ASAH1, ARHGAP24, SFRP5, POLR1B, LMLN, GDPD5, SLC35F2, TFCP2L1, GNB1L, SCRN3, NDUFAF5, ZRANB3, CCDC59, IQSEC3,
ZBTB7B, CSPG4, NFYA, CALHM2, ZNF655, UBN1, SDC1, EHBP1, CXCL11, UBE2T, CHRD, PDLIM5, RTRAF, PCSK4, RAD51B, UPF2, AUNIP, GREB1L, FGF21, ssc-miR-17-5p, BLTP2, DOC2A, GGPS1, GOLGA5, PUS7L,
INHBE, RBBP9, DYNC1I2, ME3, GLI4, DDR2, BRPF3, AKT3, RNLS, TBC1D8B, NUDT5, ABCA5, MFGE8, SPCS3, PYROXD2, ATP1B1, LOC100513517, MRM1, SLC35A3, TEX2, HHLA2, ZCCHC24, ALDH4A1, TBX15, SAXO6,
CHST15, LOC100158011, NEBL, MAMLD1, TJP2, ACOT9, YKT6, BACE2, RNF167, C5orf30, CHN1, LRP2BP, TUFM, SLC9A2, RUFY3, GARIN1A, CACNG1, KIF1C, NPC1, ABCC5, COPS9, ACRBP, UBR3, PML, UBOX5,
TPPP3, ASAH2, C11orf53, SYT9, CLDN11, FBXL18, UTP18, DARS2, RADIL, B4GALT3, FHIP1B, CGRRF1, MAST4, SERPINH1, FUT2, SCNN1A, ENG, DENND4B, CPEB1, BTBD17, ZC3H3, ADRA1B, TES, HAX1, BFSP1,
LOC100154042, TAF11, ST3GAL5, TNF, UBE2G2, WWTR1, CPE, SOBP, EMC3, NR5A1, MKRN2, UFC1, SPAG1, ANKRD22, WNT4, SIRT7, NELFA, DZIP3, EIF2D, RUFY4, BUD31, SDC2, SBK1, CHMP6, EFCAB11,
NUAK2, HMGB3, DDRGK1, FAM110B, ZMAT3, MRPL22, CYP51A1, MTFMT, MRPS18B, NEFH, TGFB2, OXNAD1, CASP6, DPF3, APOM, ADSS2, ST8SIA2, LOC100521140, RBPMS2, EDARADD, FXYD7, ITGBL1, ISOC2, ZNF395, C2CD3,
FAM199X, EPB41L3, ENDOV, GSTK1, TMEM45B, ITGA2, ZNF777, RPA2, RAF1, KCTD17, SERINC2, LRRK1, ST6GALNAC5, RASSF8, SELP, TSC2, BAG1, ZNF354B, SLC24A1, LOC100516084, STEAP3, BBLN, SIK1, LOC396700, OAZ2,
LOC100154182, MRPL28, AVPI1, MSANTD2, SELENOO, CARM1, SPDL1, CRNN, FAM219B, LOC100157391, JPH4, STX3, DAG1, CC2D2A, GPC3, ZFTRAF1, ATG14, CASZ1, HEXA, SHPRH, IFT122, TC2N, RPL10L, MIR99B, TMEM204,
NUAK1, TMEM255B, CD300LG, HEXIM1, TTR, YDJC, STK16, CYB5D2, ATP6V0A4, PDGFD, CLIC5, DEGS2, CTBP2, NEURL1, CHMP3, FIGLA, ANO9, ADAT2, A0A287AP59_PIG, IL15RA, PRUNE2, ZNF34, PRKAB1, NCCRP1, NR4A2,
NOB1, DHRS4, HCST, SEMA4G, KCNC4, GLA, FOXA3, GRM1, RNF138, TCF15, TAFA3, CFAP73, COX7A1, FOXI1, EXT1, GRIN2A, GALE, DNAJA4, AVP, TBC1D10B, TRAFD1, UAP1, AS3MT, MOGAT2, RRAS,
ETS2, CORO2B, SRC, QPCTL, MN1, ADORA3, TMEM107, ECHDC2, PLPP6, SYPL2, DIXDC1, UNCX, CDH6, TMUB2, TSPAN9, CDCP1, BAIAP2L1, ABCG4, PICK1, PARD3B, DKK2, IFFO2, CCNJ, NEK3, RILPL2,
SPART, BMP6, BPIFB2, FA2H, PDE1A, PTGR1, FAM170B, COLEC10, CMTM5, LOC100622424, IFT38, ST6GAL2, PARD6G, TXNL4A, MYO6, DNAH12, CEP131, NRAP, ARHGEF5, MTMR7, ZNF467, ZNF449, PRIMPOL, WDR77, ALKBH4,
MDGA1, UPP1, GPR162, SNUPN, CASP10, PELP1, ZNF622, SGCD, FOXB1, CDS1, MOB4, CCDC12, CHCHD4, GATA2, SFMBT1, PUS3, CLN5, LRIF1, TNFRSF4, MPO, UNC45A, STK25, ZNF215, GC, OTUD7B,
ABCA1, PI15, CEP70, COL13A1, RAPGEF4, COQ8A, PROK1, LOC100156766, MTAP, SYTL1, C3H16orf96, JAG2, MRPL2, WDR45, TIMM8B, STEAP1, C1orf53, CFAP70, TFF2, AWAT2, LOC100519177, ULK2, COL4A4, AASDHPPT, LOC100737912,
EFNA1, PHF14, NPFF, ZAN, MANF, RAB3IP, C6orf62, NKX1-2, CEACAM16, GRIK3, MFAP5, CIT, BICRA, GNPTAB, BNC2, KCNA1, TTC5, SYNE3, TBX19, POLR1E, SUN1, SIGLEC5, BRAT1, B3GLCT, MSH5,
ACE, NEK2, SETD9, PRR35, NEURL4, LOC100153925, PAQR6, MSS51, EPHB2, PRSS56, ZNF276, PTRH2, C1orf210, C12orf65, LOC110258722, PPID, TLCD1, CD9, MLH3, NHSL1, PPEF1, TMEM132B, PRM2, CUL5, METTL13,
CAPN5, MIRLET7I, SFXN5, ANKS3, C5orf15, CIAPIN1, MCHR1, URB2, ALOX5AP, CDCA4, NAAA, DDX4, LETM2, ERP27, CLEC19A, FAM78B, GJB1, TJAP1, NDUFAF7, ARHGAP32, KLHL14, GRK7, LOC100621521, DCBLD2, TARBP2,
ZNF235, SUSD4, FBXO4, PAAF1, ZNF541, CRAT, LMTK2, NUDT1, PAX4, GNB5, POP1, SHISA2, FBXO41, SH3D19, SSRP1, RHOD, FBXO32, ENTR1, DNAJC18, DCAF13, ZBTB48, PDIA2, P2RY1, SIX1, RPL27,
C9orf152, CBX8, FAM171A1, GATAD1, HOXA4, TRDN, ZDHHC18, PGLYRP1, PIF1, ZNF518B, EFNA4, IQCC, PARP3, XCR1, DSN1, ZC3H12D, DCTN3, MVP, GCA, ALDH1L1, DBH, GIMAP6, HEPACAM2, SERPINB1, VILL,
ZFP69B, MYH14, LOC100739499, PDLIM2, I3L7K4_PIG, CKS2, ZNF703, ZNF174, AKAP12, PXDN, ANKRD46, CDK11, CELA2, ORAI2, SLC22A15, PIGQ, ADRA2A, FHL3, TTC9, APBB1, NKX2-8, FANCM, A0A5G2QZ01_PIG, UBE2QL1, CDK5R1,
THEMIS2, APPL2, CHST12, STRA8, GPC6, PTH1R, SLC10A2, BLVRA, ACVR1, SMPD3, SLC39A8, FBLL1, MON1A, CHN2, NHLH2, SULF1, NTAQ1, LOC100737988, MGAT5B, BAG3, ILF3, LOC110258642, TBC1D1

Genes annotated directly: confidence 1, Array (4119):
CD44, CITED2, AKAP9, SPAG5, PPT1, NCS1, ISG12(A), KPNA3, ANAPC15, CLK3, KIFC1, NSL1, MIR338, CHST11, CCDC43, FRRS1, TLE1, CAND1, PIGB, EIF4G1, DDX20, ARHGAP17, APPBP2, VPS33A, VHL,
WDR62, PSMD12, TRIM26, XPO4, GTF2H3, MAN1A1, LOC100525350, CWF19L1, CYTH2, SLC45A3, ACTL6A, CYC1, COP1, CD55, CYBB, PUS10, MTCP1, PHLPP1, TSLIG3A, ATIC, FANCG, NPL, TADA2B, PDE8A, ISG15,
ATP6V0C, ORC6, EGLN3, MRPS34, ACVR2B, SF3B4, BOC, AURKB, MRPL39, DOCK11, GLS, KSR1, TMC7, ALG3, RASSF5, ZNF362, LIMD2, CCT5, CDK18, CHST3, RTN4IP1, MIR27A, ELOA, ZNRF3, ADAM19,
CKB, USP8, HBB, POLE3, ESYT2, INTS8, GRIFIN, BID, TRIM24, MPDU1, SUV39H1, SLC25A29, ZNF565, PTCRA, CD302, IARS1, SLC61A1, IAH1, ARID3B, LATS1, MXD4, VPS13A, NOL4L, ARHGAP27, MANBA,
NEDD1, BCR, SNRPG, PSME2, RFC3, BACH2, PIGC, BRD7, COQ9, CCNDBP1, SH2D3C, CEP350, FGD3, UBL5, CLIP1, MAD2L1, GOLGA4, CPNE3, NDST2, TNPO2, RAB37, CTSO, PHRF1, BMPR2, IGFBP5,
RYR2, RNF181, FBXL19, CYSLTR1, RAN, CEP43, NPTN, WDR76, LEO1, B4GALNT2, NUP188, PCCB, LOC100737768, EHD1, DUSP11, AHCYL2, TRIM66, TP23, ST3GAL2, TNFRSF17, SSR1, CSF2RB, TRPC4AP, SUPT5H, PPP6R3,
BRI3BP, RBM7, WDR43, LIMS1, TAX1BP1, PHACTR3, AHCY, PEPD, JARID2, RIDA, ZHX1, CIC, TCTN1, TG, POC1B, C5orf24, ARFGEF3, FUCA1, PRR14L, FABP6, ACBD3, PPAT, BNIP2, TMEM191C, LOC100625662,
MASTL, NLRC3, RAPGEF1, RANBP17, ASPH, GSK3A, DNAJC8, TEX261, ADAMTS6, ZNF830, WDR26, TUBGCP3, APOBEC3B, DBF4, NDUFS1, PGAM2, RFWD3, ARMC1, SFT2D1, NCOA5, ZMIZ1, TFRC, VKORC1L1, BBC3, ULK1,
KDM8, ARHGEF1, LOC100737060, IFIT5, UBP1, MPP7, SGO1, MIR383, RIN3, ARHGEF2, GRAMD1B, AKNA, SARAF, RANBP3, SSBP1, LRRC3C, PCSK7, SRSF4, PARP11, MSI2, KYAT3, CLTC, NRDC, CALY, CENPP,
GPR183, POLR2C, LOC110258087, SEC22C, TUBB4A, SYMPK, ST3GAL3, DNAJB3, ST7L, DIAPH2, TNFRSF18, CST3, MCPH1, REEP3, DESI1, CLK1, C5orf51, USP10, TRIM33, TRPS1, GPR52, POLN, DAGLA, CD72, MRPL48,
PAPOLG, F1SCQ0_PIG, TRAF3IP3, DCP1B, ATE1, PLIN2, RPS23, C1orf131, PAN2, PHEX, WBP1, TRBV19, HGSNAT, SCARB1, ZYG11B, MED17, RPS6KA3, IFT172, SHISAL1, NTRK2, TTPAL, MIER1, WIPF2, RNF115, BDH2,
QPRT, COPB2, F10, ADNP2, FRS2, FBRSL1, CLDN4, CAVIN3, CDC7, MTMR9, IRAG1, SPRED2, EIF2AK3, IGSF8, SKIC8, CCDC39, TRMT10B, SCD, SLC5A9, ATG13, F1RXG7_PIG, POT1, TAF15, MICU1, SRP72,
CDC42SE1, NLRP12, MSMO1, SMARCB1, LY9, MAZ, DIAPH3, GATC, HPS5, APLP2, VDAC2, PGP, TM2D2, DENND1B, GARRE1, DLEU7, FOXN4, TMLHE, SHISA9, SPPL3, PARP1, TSNAX, PPP2R2A, BABAM1, RPL38,
MIR7-2, MAP4K1, TNRC6B, ATRAID, KMT2B, TOMM20, TINF2, RSL1D1, STK38, MRPL3, FAM120B, NABP1, FZD7, LSAMP, NFKBIA, POM121C, DCAF11, GPRASP3, CMIP, SFMBT2, WNK1, GBF1, GALNT2, SLC35B4, GTF3C5,
DELE1, CDKAL1, GPATCH1, UGDH, ZMYND11, NPC2, ETFDH, AUP1, EPCAM, AGO4, DR1, PERM1, FBXW4, SLC7A9, CENPM, SRP9, ZBTB11, USP37, BCAT2, PLCG1, PSMD1, ZNF335, BICDL1, SPTAN1, LIPE,
NIPAL4, MRTFA, GCLM, CRADD, EFTUD2, CLASP2, ABHD2, SRCIN1, PDIA6, ESYT1, SLA2, C6orf89, DACT1, DUSP1, N4BP1, SUPT3H, TXNRD1, LOC100513863, ANAPC2, C9orf72, SMNDC1, MIR30D, PPP2CB, DLGAP5, LRIG3,
PABPC4, PIGA, OR51E1, RAB7A, ORAI3, EPHX2, CEP95, HDAC9, HCLS1, DMAP1, RAB23, PRF1, APAF1, RNF11, ZNF706, PTPN14, ASCC1, POPDC2, SEC23B, DPF2, FOXJ3, PSKH1, CNPY3, CHST2, DNAJC1,
GAN, RINL, RAD51AP1, NR1I2, SLC2A3, TP53, IP6K1, CDK16, HNF4A, NOC3L, CASD1, VPS13D, PLEKHM1, KIFBP, SAE1, CATSPER2, AGA, MAPDA, SMARCA4, GPR137B, RER1, RPL13A, VAMP4, EFL1, RRAGC,
TMUB1, BOLA1, MAP4K3, CDKL5, TWF2, GAK, VPS13B, IL17B, DDX54, CDK8, LOC100157955, RBM19, LOC100513889, CFH, GLYCTK, STRBP, LRP10, HDAC6, ATPAF2, WASF2, ADAM12, DNM3, ATG3, TMEM106B, ZCCHC2,
CALU, CSPP1, TRIP11, KLF1, INSIG1, MNAT1, MED7, KIF21B, GGNBP2, SACM1L, NIBAN1, UROS, IPO13, MIR182, TRIM4, FCSK, COQ6, FAM120A, KCNN4, TKT, C12orf29, SRP54, POGK, GARS1, NCALD,
CRIM1, MYO9A, SCAND1, COMT, LSMEM2, IER3IP1, SLC10A7, RET, ATP6V1E1, LHFPL4, OSGEPL1, C2, ORC1, AHCYL1, SLC22A17, MKRN1, IMMT, NCOA4, CH25H, ZFAND2B, SIRT5, SERAC1, PMPCB, REST, COX7A2,
CNOT11, NME1, ZNF862, MBTPS2, IL17D, SERTAD3, EIF2S1, USP1, PDGFC, ROCK2, SLC37A4, PLIN1, NTRK3, BCL9L, CCL19, SUDS3, MEPCE, PLBD2, ETFA, DDX55, RAB15, NHERF1, METTL25B, SLAIN1, TUBB1,
CENATAC, MTMR1, DOP1A, ZBTB22, UFD1, MAP3K2, GMCL1, STARD3, GNL3L, SLC9A1, CHURC1, ABTB3, IVD, TCEANC, SRSF6, VEGFA, CCDC97, CISH, MBD6, TRADD, PTDSS1, TRMT10A, GTF3C4, ITIH5, TTYH3,
TBC1D20, RNF125, TCF4, ABHD5, MFNG, LOC100521877, ERH, SUPT4H1, ATP6V0D1, TM6SF1, ANXA5, LIN37, IGFBP6, LOC100737265, ACTN4, ARHGAP31, LCORL, ATG5, PABIR2, CBX2, UBXN7, TOR3A, DDX47, ITGA10, LOC100624149,
RFX1, CDK2, CCSER2, IDE, NPW, HEXD, RNF122, ARAF, NAA16, PWWP3A, N4BP2, SYT12, POFUT4, PTPN4, ZSCAN29, LRIG1, XPNPEP3, LZTFL1, FAM8A1, ICA1L, DIP2B, TNIP1, CALCRL, PLEKHB2, LPAR1,
AGAP1, GLUD1, LRRC58, INPP5F, ELL, PLPP1, HDDC3, ZNF346, PARN, PRM1, LOC100519473, KIF4A, KMT2D, ASCC2, EXOSC8, DUSP18, NEDD8, CCM2, NAGK, UCP2, GALK2, PPM1G, RNGTT, FEN1, GLUL,
CTSA, MTHFD2L, MMS19, SFRP2, CDK5RAP2, ATP5PO, HR, KCNQ4, SLC38A5, PIP5KL1, GRAMD1A, F1S975_PIG, KLHDC10, FAM168A, STAT5A, TMX3, AGO2, PIH1D1, SMYD2, ACACA, CMBL, LSM1, SZT2, GALNT1, CCNK,
SPPL2A, GSTO1, ATXN7L1, WDHD1, ZFP92, PEAK1, USP15, NDUFB2, NDUFA9, DCLRE1C, CACNA1D, FJX1, TGDS, MIR326, NSFL1C, ZBTB2, KAT14, RTTN, CITED1, NXT1, PHB2, ELOVL3, RIGI, DHX35, PPP6R1,
RPL27A, ZFYVE21, ABCC9, KHNYN, BZW2, RBM6, ENTPD4, CDH22, GTF2B, SMCP, SEC63, PCK1, METTL6, POLR3C, ATP6V1C1, STAT1, ETV3, FBXO9, COPS2, LRCH3, VANGL2, SH3GLB1, CASP8AP2, RLF, STX5,
PDS5B, DLAT, UQCRFS1, CHD1, PARK7, ME2, IFI30, THOC7, LOC100154128, PRMT5, F11R, SYNJ1, KDM1A, EVL, SDF4, LOC100737113, LRRC8A, INTS1, SLC71A1, PCGF2, RLIM, STAM, GUCY1B1, PPP1R16B, MCM3AP,
VPS26A, ANAPC10, CUL7, SGPL1, NID1, PDSS2, MED23, TRIM25, USP19, EXD2, DBT, NAGA, WDR48, SAP30L, CCDC71, SNRK, HDAC8, RPS6KC1, HACE1, ZMYM2, SEPTIN5, NUP50, LIN54, UTP25, DGKD,
PAFAH1B1, DEF8, KCTD12, EVI2B, E2F4, SEMA5A, NOP10, GOLGA1, VCL, POLR3D, FARSB, HEMK1, HES7, RARRES2, UBE3B, CDH24, ORMDL3, DACT2, CDK1, FAM13A, BIN1, SLC25A1, WTAP, IGF1, TP53BP1,
PTOV1, EIF1, KLF3, DMTF1, SECISBP2L, NUDT7, EFCAB14, MLH1, WDR6, SDK1, TIMM21, CASK, TMED3, TMCC1, HELQ, CCNG1, RAB3GAP2, ZNF329, TCF25, BFAR, MIR185, GLO1, RBPJ, AAMP, HAUS6,
SLU7, LUZP1, SUSD3, GGA3, LRRC57, AP4E1, MYOF, WFDC2, EPB41L4B, INTS4, FAM209B, DDR1, AGPAT1, EGFL8, CMTR1, METTL9, HBS1L, ACP2, PPIH, ZNF827, GGT5, NCAPD2, EXO1, GMDS, TMED8,
PRRT3, SCML4, PTPN1, SLC60A1, UTP23, SORT1, PREB, PUM3, SQLE, EEF2, ASB7, CYP2A19, ANKRD10, LPIN1, NRSN2, FAM76B, PPTC7, TMEM278, BTBD7, NAXE, CAPZA2, CKAP2L, EFHD1, GALNS, BECN1,
ATAD2B, ZNF142, SNX19, C1QC, CYP2D6, CASP3, LOC100517649, ELP3, FANCI, CYP21A1, RPL32, LOC100624131, NELFE, TYSND1, SYNE1, CDK5RAP3, CYB561, EPG5, LIMD1, MYBL1, PSMB7, ABCG5, HIF1AN, CLDN3, VRK1,
RAP2C, ZNF239, DCAF17, PHTF2, UBD, DNAJB5, CLNS1A, CASP9, LDB1, CNPPD1, ZSCAN26, THRA, C7orf25, CPSF4, KCNQ5, NMT1, LOC100627167, TYROBP, TRAM2, ZNF318, TMA7, EXOSC10, RBM26, IGF2R, BCL9,
RAB35, MAGI3, ZRANB1, APEH, DPAGT1, RNF224, RBM17, CLDN1, MAPKAPK2, ALG13, SLC16A5, SLC25A4, UBL7, MRPL13, SMC6, MED24, PCGF3, MIOS, RASSF4, ZNF462, CARD10, SLC2A4, ASIC1, CREB3, RGMA,
ATF6, POGZ, SNRNP48, IREB2, BANP, CPT1B, TXNDC15, PEX6, CNNM3, MTSS2, GNG10, PPP1R15B, EP400, ARPC3, INTS12, PLEKHO1, ERGIC2, IGFBP4, ALPK1, ESF1, SNX3, LIX1L, SLC25A12, CDK20, HEATR1,
DENND4A, FBXO8, POLR3A, TSEN15, F1S7L1_PIG, ASPM, ARHGAP35, SETBP1, LOC106510284, SFSWAP, COMMD4, GEMIN5, ASB1, FADS6, CHEK1, NAA10, ZBTB37, BTBD1, TNFSF12, TMEM141, ARPC5L, ABCG2A, APH1A, MRPL19, TRIM13,
NUCB1, MIR874, ATP6AP2, STRN4, FGD1, ANKRD12, PLXNA1, KDM3A, LZTS1, SEC22A, ZDHHC3, USP32, SNX13, MCUR1, STAT5B, MRPL14, NSDHL, BMP2K, C1QL4, CCDC69, PPP1R12C, MTHFD1, RNFT2, FOXP3, CERS5,
RAB1A, YLPM1, EPAS1, NBEAL1, DAB2, DENND5A, MYCBP2, SLC25A44, SLC25A26, BARD1, ARF5, USP11, CHD1L, MAP3K9, KIF23, RB1, AMZ2, FBXO11, MRPL38, SHISA5, RNF2, TTC7B, TSPYL1, DCAF12, C1orf74,
C1QTNF6, ZNF671, SYNDIG1, RPP30, CD69, ERP29, YPEL5, COPZ1, POU6F1, NDUFB9, ZBTB41, MIR212, SETD3, SCAF8, SPO11, ST13, HCN3, A0A5G2QCF0_PIG, GNB2, THRB, PLXDC1, XRRA1, SENP3, TFAM, DERL3,
CCDC137, MIR505, CKAP2, LOC100622590, PFN2, ANKRD44, STK24, CDYL, ZBTB33, TAPBPL, GLMN, AZI2, RNF139, PTGES2, KIF20B, SEMA4A, RAB3GAP1, PCYOX1, SH3BGRL, RUVBL1, RNF121, OSBPL3, RFLNA, A0A5G2RHI4_PIG, PPCS,
NUDT17, ADA, CPLX1, COX7C, RFX3, SOX17, GYG1, WIPI1, SHANK1, RIPOR2, KDM6B, GEN1, ssc-miR-455-3p, GNAZ, SMAP1, IL6ST, IFRD1, CRYBB3, ARG2, NUTF2, ODR4, VGLL3, LRRC1, ACTA2, JADE3,
GGA1, NCAM1, PRIM1, CDKN2B, PAFAH1B3, CTF1, TAF8, SLITRK5, QTMAN, TMEM268, ATP1B3, RDH11, FCF1, SURF4, FOXJ1, RFX5, CDKN2C, KDELR1, BCKDHB, B3GALNT2, INTS14, OSTF1, NMNAT2, MPPED2, SLC30A7,
RAC2, COQ4, CEP135, WNT10B, ABHD13, C9orf131, BABAM2, HMOX2, PPP1R8, TADA3, DCTN1, STOM, AIF1, PTBP2, LIPA, ANKLE2, DOCK5, PELI2, EIF4A3, VAMP2, EDRF1, LARP4B, CREB5, LAPTM5, TAGLN2,
MPHOSPH8, NEFL, DAAM2, GPR19, MRPL53, RBM38, TXNDC5, K7GNK3_PIG, WDTC1, KIF18B, ZNF428, PNP, PEDS1, HLCS, TIPRL, NSF, CLIC4, BAIAP2L2, VPS37A, RBM5, MAP7D1, ACTR8, COG5, SHOC2, ADO,
CD36, CCRL2, DLL1, RUMY1, GGT7, HM13, ELN, ARHGAP25, TMEM167B, NACC1, KLHDC3, EXO5, CYP3A22, ADSL, NAPG, TMEM115, REV1, DGKQ, RHOF, CCL5, SEPTIN9, RABGAP1L, MAVS, LOC110255360, PPIB,
CD83, ARHGEF9, WDR19, MLLT3, OIP5, CNRIP1, TGS1, ADPRM, CRTC2, PCGF5, SBNO2, HMGN3, PIGO, LOC100154179, MTMR10, NUP62, TENT5C, VEZT, MIR214, SIPA1L1, NAB2, KCNC3, MARCKS, NREP, SMARCC2,
PLAGL1, PPIE, RFLNB, C12H17orf75, LOC641352, NDUFA12, MRPS2, DARS1, DDX1, PECAM1, AREL1, IL4R, MAGED1, STT3B, ACVR1B, LOC100157987, IRF3, LOC102158693, ZC3H6, CLMN, MADCAM1, NDUFS7, HDAC4, ADIPOR2, MGAT5,
NUDT21, SCLY, RHBDD2, IQCE, HNF1A, SELL, KIDINS220, CAPN2, SUOX, UBR2, ZDHHC17, ZDHHC6, EIF3A, KDM7A, SEMA7A, RHEX, ST8SIA1, SEPTIN2, ATXN1L, CBX5, CDK12, SOD3, MAD2L1BP, PTCD3, ZXDC,
SNX14, RYBP, PAEP, ACAT2, RAPH1, AATF, NUP133, ZCCHC7, DDX10, HIGD2A, VARS2, DEPDC5, A2M, CPEB4, MBTD1, FAM117A, U2AF1L4, LTA4H, PPIF, ST14, ACADS, ELP1, SULT4A1, TMEM185A, HERC1,
CREG1, CNTLN, AP1S2, SUPT6H, CEP89, AUTS2, STAMBP, YWHAG, PPP1R7, ZC3H15, CEBPG, MIR342, MAGT1, GPBP1L1, HIP1, IVNS1ABP, DENND10, ZFHX3, PDIA4, NES, AMDHD2, SARNP, GCN1, KDM4A, KAT6B,
NBL1, SNAP23, SLMAP, IRAK4, PRELID3B, RAPGEF2, CHI3L1, CD27, LOC110258620, CD2BP2, BAIAP2, ATP5MC3, CHRNB1, SPI1, CRAMP1, MDM4, TBC1D19, PPARG, PANK3, IFT52, SCFD1, PTPN9, BST1, SYPL1, NDUFV3,
LPGAT1, RGS16, LEMD3, GPC1, ERI3, OFD1, PTK2B, ZAP70, PPP6R2, DRAM2, GCC2, FAM20B, TWSG1, ZWILCH, TTC33, SCLT1, GLYR1, ARHGAP4, LRP6, RCOR1, NUP107, HP, PGAM5, SNRNP40, PACS1,
PCYT1A, RARS2, TDP2, DHX37, FYTTD1, SNRPA1, RPL39, SYNE4, GMPR2, ARRB1, F1S6W1_PIG, ATXN7L2, KANK4, SEC62, PSMB9, ORC5, RAI14, A0A5G2QGQ9_PIG, PPP1R9B, NRROS, ADGRL2, AIDA, SIK3, CFAP58, FRMD6,
MPC2, SLC25A37, BMP7, MAP2K4, RASSF1, CYTIP, COG8, FEZ2, NICN1, SSX2IP, HUS1, PLCL1, ATP6V1B2, WRAP73, NGEF, PRKCA, CIAO2B, INTS3, LONP2, ENPP4, INPP5A, TICRR, PLEKHA2, GK, GAS2L3,
HNRNPH3, SLC7A8, MRPL1, DNTTIP1, EIF1AD, HOPX, RAB9A, DISP1, HAMP, JTB, ADCK5, SYF2, TRANK1, TENT5A, EXOSC6, ELOVL4, NEK4, RCBTB1, LTN1, SELENOP, EXOSC1, SMIM15, ABCB8, RPF2, ARIH2,
ATRN, AEBP2, MAPK14, GALR3, LOC100521562, DRAXIN, RNASET2, POLR3K, DIP2C, ARFIP1, MDM2, DYRK1B, ZNF512, HIC2, DNAJB2, DXO, FKBP10, SLC8A1, GLDC, SLC22A23, SRCAP, FMR1, DUSP12, FBXO7, BLOC1S2,
LOC106506400, RPN1, LRPPRC, PSMD3, CCDC50, XPR1, BAG5, LOC100513868, SLC38A12, DPYD, CREM, NFYB, ENTPD1, F1RJS7_PIG, TDRD3, CCL25, KIF16B, EYA3, A0A5G2QED1_PIG, GFPT1, TAB3, GALNT7, PAK6, LRRIQ4, EGLN2,
FGD6, TSC22D2, SVIL, KLHL22, PPARD, TUSC3, EMC2, OTULIN, ssc-miR-1249, VMA21, CSNK1G2, HSP90B1, MCFD2, TMEM254, CREBRF, TMEM203, GLT8D1, SETD7, MRPS18A, DDX24, A0A287B6P1_PIG, KAT8, PTPN11, NFKB1, RANGAP1,
NEDD4L, PLCB4, CTSZ, ANKRD40, DALRD3, SP110, ZBTB43, GOLM2, RAB6A, MARCHF6, A0A287B6B5_PIG, TRERF1, ECH1, RPS7, ANPEP, STXBP3, TMEM192, ING4, NKAPD1, PTPRA, AHCTF1, SH2B3, FGFR2, VKORC1, NEB,
TMEM255A, DNMT3B, SARM1, POPDC3, CCDC149, AOC1, ERI2, GSG1L, TCP1, KMO, RAD21, TRIM9, SEM1, TBC1D15, LOC110257159, CDCA2, DGCR2, CWC25, ECPAS, BRPF1, LOC100153598, RAB8B, FANCD2, MANEA, LOC100524144,
HEXIM2, PYROXD1, CCAR2, CASC3, SERPINF1, DPP4, THAP12, LMO4-2, TSC1, TCAF1, PRDX3, TLK2, EBF3, GTF3C1, ACER3, KCTD2, APH1B, SGK1, PRIM2, NASP, PLCD1, JAML, ABR, NCAPD3, AIFM2,
SBF1, SZRD1, XPNPEP1, LOC100524855, ARMCX2, FTSJ1, SRP68, SLC46A2, RNF38, ESCO1, GRAMD4, TADA2A, PARVG, ALOX5, RNF135, PIK3C2B, TMED4, HS3ST3A1, SLC38A6, MED15, CD200R1, ESCO2-2, CCDC71L, BCL7A, MCM8,
OSCAR, NCOA2, MRPL52, NDFIP2, STXBP5, FYRD1, CCT8, PDZD8, PYURF, SLC8B1, ZDHHC15, AFG1L, MICAL2, RPLP1, CABLES1, K7GSB8_PIG, VAC14, NAPB, WIPI2, MYO10, R3HDM1, KIF13B, DCAF8, CHCHD3, CAMK2D,
GPRIN1, TAPT1, UFL1, NMUR1, MSH4, ARHGAP12, GZMB, PLXNB3, SPG11, CMAH, CHRNA3, ARL2, NIF3L1, PDE5A, GRIA3, RAD52, TMEM63B, PTGIS, HMGCS1, DNAJC13, B4GAT1, NUDC, NXN, ANAPC4, FCMR,
CIITA, NPEPL1, DPP7, TEX264, ZNF287, SLC41A1, VASH1, ZNF398, IFT46, LTA, BIN2, PTTG1, PLPBP, STX7, S100A11, ZBTB35, SESN3, GHITM, GAL3ST1, TNFRSF11A, EXOSC2, TMEM181, NAA35, RIOK3, ANXA7,
SETDB2, SLC25A11, LOC100518170, CCPG1, LOC100517129, RFTN1, TUT7, ssc-miR-2366, STK10, TRMT13, TANGO2, TMEM39A, KIF11, PBX1, ADCY1, PIK3AP1, LOC102159861, RTN4R, MSH2, ARHGEF7, TRIT1, FCN2, TMEM41A, PREPL, SRPRB,
DPEP1, CBX4, ADGRA2, NUMA1, EIF4E, MCAT, MTFR1L, TOP1, VPS39, FURIN, LRRC27, MORC2, MITF, TP53RK, IKBKB, MCM3, CSGALNACT2, LOC110258323, GOLIM4, MAP3K12, SLC8A2, PDGFRA, NUDCD1, CHST10, RIC1,
ZMPSTE24, RAD18, INPPL1, RELT, UBFD1, DTNA, MAGEB18, ATP2B4, ASXL1, ETFB, STRIP1, VSIG10, XPO5, TANC2, HPS3, GDI2, NUP54, ZEB1, ARL6IP5, PLPP4, JMJD6, ZFP36L1, GID8, LGALS8, GBA1,
PREP, SCAMP3, ZDHHC14, AGPAT4, GON4L, NIFK, APOD, SIDT2, PCBP4, DNAJC10, PPP1R3D, SHQ1, WRN, DDHD2, PDCD4, SPRTN, PCOLCE, KRT25, GTPBP2, TERF1, WWOX, HSD17B4, AHR, ssc-miR-199b-5p, GPM6B,
LOC102165849, CCNY, HSPBAP1, SLC35G1, MTFR2, NRBF2, CUX2, SMC2, BCDIN3D, FMNL2, RNF26, P2RX5, C14H12orf43, BCAT1, RIF1, DMXL2, NPPC, SGSH, LAMC1, PIGP, NBN, RNASE1, GHSR, RBM10, FXYD6,
DNAJC7, NR5A2, SH3BP2, VCAM1, SEPTIN11, EI24, GNL2, ARHGAP11A, PIK3IP1, SH3YL1, TMEM259, STX2, TMTC3, FAM3C, FGFR3, ATAD2, SLC2A10, CLPB, SIGIRR, USPL1, C1GALT1, WDR20, ASCC3, PIGT, PDCL3,
ACP1, MND1, NUP153, HMGB2, ALAS1, RAD51, THBD, CAPN7, GPR107, ASPNAT, CRYBG1, DHX16, MFSD8, SPARCL1, MIR1343, SCFD2, UQCC2, CTDNEP1, TMEM33, AK2, TRIM39, ZKSCAN8, CHMP4A, PHF12, ZNF445,
SPC25, SHTN1, NOP53, CAMKK2, IL7R, CNN3, VASH2, OXR1, DCTD, CCT7, IBTK, PARP16, SYAP1, NIPSNAP1, PRR13, HS1BP3, PLIN3, PPWD1, MADD, DNAJA1, CSDC2, RNF13, ITGAV, ZNF70, ACADL,
SKA1, UGGT1, KRT15, SSR4, TTC13, ELMO2, VMP1, SUCLA2, HMCES, F1S6S2_PIG, CDK9, PARL, MOSPD3, PGM2, ADORA2A, RMI2, TMEM87A, ERLEC1, KDM5B, UTP11, NAV1, TRUB1, TMEM135, MAP1LC3B, COL6A2,
MIR23A, COA4, MTCH1, LOC110259162, NMD3, RABIF, MRPL47, MED1, FDFT1, PCNX4, A0A287AZS3_PIG, COG6, UBE2C, UBTF, RPS19, MAPK4, C11orf52, UBE2N, NLRP7, AFF2, ATP5F1A, RSF1, LAMTOR5, TARBP1, CRB2,
DHX32, FAM174B, ERCC6L2, TPP2, SPATS2, CLCN3, UBQLN4, BTBD9, SF3B6, LOC100524431, PRCC, PDPK1, FZD5, TXNDC11, AARS1, UBASH3A, GLIPR1, IDH3G, TPI1, INTS2, LGALS7, SERPINE1, FCER1G, IRF2, ERBB4,
SSTR5, KBTBD7, PISD, LRCH1, MEGF9, TUBGCP4, MTERF3, CCHCR1, CLU, ZNF281, SLC18A2, MIEN1, ITFG2, DGKE, MESP2, ATP9B, ALMS1, TOMM34, PDCL, TBC1D2B, NCAPG, ARL15, PRRT1, LOC110255326, TRAPPC9,
NUF2, TTC39A, TSFM, SLC25A40, LOC100624226, TLR4, NCAPH, SLC25A36, CCDC88C, LZIC, BLM, WDR75, ACTR1B, TERF2IP, CIAO1, MEDAG, CLEC16A, BTBD3, HP1BP3, HHIP, AKIRIN1, ATP2B3, SLC50A1, CBFA2T3, NBEAL2,
PHF2, TSPYL2, TPM1, POLR2G, RYK, STX17, TIMP3, PDAP1, SLC41A3, VDAC3, CPEB3, HECTD1, AP5S1, ATRNL1, GABPB1, SDF2, LOC100512174, JCHAIN, HCCS, LOC100515643, RPL3, PIGV, SCO1, ZNF26, LHPP,
CYBRD1, ATOSA, GFRA1, ZBTB47, PAK1, HINT1, GTPBP4, DDX21, RAB30, PDP1, MIEF1, FAM89A, TCFL5, PDE9A, UXS1, PAFAH1B2, MIR105-1, LAMTOR1, MBNL2, WSB2, MYNN, HS6ST2, ARID4A, NEK9, CREB3L2,
RAB11FIP2, TXN2, SOCS3, SP2, ARID5B, MARK4, PLEKHG2, ARHGAP5, MAML3, ANXA6, ACTC1, ANKRD13A, LOC100153468, SLC35B3, MATCAP2, ACLY, COX10, CLSPN, AP1B1, CHMP5, KTI12, SAP30BP, CSRNP1, SCAI, EIF4A2,
HIPK4, MRTFB, LOC100624329, PHC3, MORF4L2, BHLHE40, PSMB3, TAB1, POLE, SENP5, EIF4ENIF1, SLC2A12, STIM2, FAR2, COPG2, RNF44, WDR47, GSE1, A0A5G2QDW9_PIG, USP25, WHR1, NOVA1, DDX3X, INPP4B, AMOTL1,
MYC, TLN1, SLC25A17, TARDBP, GORASP1, CAB39, RRBP1, WARS1, RPS6KB1, GGTA1, UQCR10, TRAPPC2L, RSPRY1, DDHD1, LUC7L3, PTPN12, PAF1, DENND1A, INTS6, BAZ2A, MIR324, LOC100511937, TADA1, PHGDH, LOC106504189,
NR1D2, BRICD5, TTLL5, ADAMTS10, ITGB1BP1, RANBP10, LPIN3, DDX18, PSIP1, HRH4, BASP1, NTAN1, NCKAP1, ANAPC7, TIA1, UGP2, PPIG, SEC23IP, TUBG2, CLN6, ZNF48, CTNNBL1, HOOK3, ANKRD27, NME6,
CNTF, HPS1, RTF2, LOC100513362, UNC119, ZFC3H1, MIR23B, CCDC127, ERMARD, PRPF3, EIF4EBP1, DNAJC2, RASA2, ANKRD13C, UQCRC1, CSTF3, ORMDL2, MTMR2, SDE2, UBR1, PCM1, PPP1R35, TPRA1, EBNA1BP2, USF3,
SMARCD2, LOC100624152, OXSR1, NIT1, ADD1, LYAR, WHAMM, DDX50, LDLRAD4, LIAS, RBM14, PARP2, GABARAPL2, NECAP2, CDC26, TBC1D13, CDC14A, ZNF518A, EDC3, NUP214, C5orf34, GM2A, OR13G1, CASTOR1, ssc-miR-296-5p,
CSNK1G1, RETSAT, KCNN3, XKR6, AMMECR1, ZMYND8, HSD17B12, GPS2, CLPTM1, SMTN, EXOC6B, MGAT4A, COPS3, SLC10A3, RBMS1, MAPK6, VCPIP1, ZBP1, PYM1, CAMK1D, RPP40, ITGAL, ZNF689, EPS15, MIR130B,
TRAIP, PLEKHA3, RPS2, NDUFS6, RERE, TMX4, ATP6V1G2, METAP1, EFR3A, ACP6, CAPZA1, DCUN1D3, PDK1, SREK1IP1, HDHD2, GPCPD1, POLD3, MX1, NRBP1, TBCK, GHRHR, DHX57, CA11, PSMC1, RIPOR1,
DAZAP1, SUCO, RETREG1, SLC9A6, PPP1R15A, IDH3B, PTPN7, EML4, THG1L, PAPPA, PKIB, COX18, AP5Z1, PSMD10, UXT, PGRMC1, KANSL3, FKBP1B, MTHFSD, AVEN, COL3A1, PTGES, TMEM37, TDG, ERMAP,
ENTPD7, COMMD1, ERMP1, PIP4P1, AMD1, CCT2, ANGEL1, MCM4, CUX1, ZKSCAN1, MKNK1, RRM2, NCOR2, SSH3, C1QTNF2, AHNAK2, NLRC5, UCHL3, ENTPD5, ISG20L2, TBXAS1, PIGU, SLC12A9, TSPAN3, PSMC5

Term: thymus
A glandular structure of largely lymphoid tissue that functions especially in the development of the body's immune system, is present in the young of most vertebrates typically in the upper anterior chest or at the base of the neck, and tends to atrophy in the adult.
Identifier: BTO:0001374
Parent terms: is a lymphoid tissue; is a endocrine gland; part of thorax; part of immune system
